Organism: Caenorhabditis elegans
Source: WormEnrichr library GO Biological Process AutoRIF Predicted zscore
Set type: genes predicted for the term from their co-expression with genes already linked to it

Genes (200):
alg-2, arrd-4, atg-4.1, atz-1, bath-10, bath-9, bcmo-1, bet-2, C05D9.7, C05G5.5, C06A6.2, C06E1.1, C06E2.5, C07D10.5, C08F1.10, C08F1.11, C17E4.20, C24H12.1, C26F1.1, C31H2.4, C33G3.4, C35E7.5, C39B5.2, C40A11.4, C40A11.6,
C46C11.4, C56E6.2, cam-1, cdc-14, cdc-25.2, cdt-1, ced-11, ceh-20, ceh-27, ceh-36, cest-2.1, chd-3, chd-7, chdp-1, cht-1, clec-196, clec-266, cnd-1, cnt-2, coh-1, cst-1, cyd-1, dgn-1, dhs-8, die-1,
dmd-5, dpy-27, dsl-3, ebax-1, EEED8.15, EEED8.2, efn-4, elt-7, epg-7, epn-1, ergi-1, eya-1, F08G2.7, F09C8.2, F13C5.2, F13E9.13, F14H12.6, F19C6.5, F20C5.6, F33E2.5, F35E2.2, F36H5.4, F46E10.2, F48E3.6, F53B3.5,
F53G2.1, F56A4.4, F59B2.3, fbxb-100, fbxb-77, fbxb-78, fbxb-8, fbxb-87, fbxb-88, fbxc-25, fbxc-29, fbxc-36, fbxc-39, fbxc-40, fbxc-51, fkh-2, gba-3, gei-4, gmap-1, gsk-3, H28G03.2, ham-1, hil-2, hil-3, his-24,
his-72, hlh-14, hmg-1.2, hmg-11, hpk-1, hrg-13, hrpa-1, htz-1, igcm-3, igcm-4, inx-2, inx-3, K04B12.2, K10C3.4, lbp-1, ldb-1, lect-2, let-526, lgl-1, lin-32, lin-66, lipl-7, lron-11, lsy-2, mab-20,
mdt-9, mec-8, mig-13, mls-2, mnp-1, myrf-2, ncam-1, nhr-232, nhr-246, nhr-46, nhr-57, nra-3, nsy-1, pax-3, pbrm-1, pkn-1, ppt-1, prx-3, psa-3, pxd-1, R02D5.1, R04A9.7, R04B3.2, R07B7.10, R11G1.7,
R11H6.2, rabr-1, rmd-2, sax-3, scpl-3, sdn-1, skr-21, spig-12, sptf-1, srlf-1, sto-1, sup-26, swsn-1, T02C1.1, T05H4.11, T09B4.5, T20D4.19, T24B8.3, T24C12.3, T26C12.3, tab-1, tbx-11, tbx-2, ttr-20, ttr-50,
ttr-52, ubc-3, ugt-23, ugt-53, unc-37, unc-84, vab-7, W04A8.4, Y105C5B.9, Y17G9B.2, Y41D4A.3, Y43B11AL.1, Y45G12C.3, Y65A5A.1, Y71F9AL.7, Y82E9BR.1, Y82E9BR.17, zeel-1, zfp-1, ZK1053.4, ZK484.3, ZK512.1, ztf-13, ztf-29, ztf-6

Gene set: embryonic ectodermal digestive tract morphogenesis (GO:0048613)
